Phenotype: abnormal cerebral blood flow rate
Species: Mus musculus
Database: Mouse Genome Informatics, Mammalian Phenotype annotations of single-gene genotypes
Description: aberrant rate of blood flow in the blood vessels supplying the cerebral hemispheres
Identifier: MP:0031182
Parent terms: is a abnormal brain blood flow rate

Genes whose perturbation gives this phenotype (2):
- Nos3 (nitric oxide synthase 3, endothelial cell): Nos3<tm1Plh>/Nos3<tm1Plh> PMID:12781920
- Nos1 (nitric oxide synthase 1, neuronal): Nos1<tm1Plh>/Nos1<tm1Plh> PMID:12623792
